Transcription factor: ASXL3 (ASXL transcriptional regulator 3)
Species: Homo sapiens
Database: TransmiR v3, ChIP-seq

Level 1: binding at a predicted promoter (18):
hsa-mir-12136 hsa-mir-1538 hsa-mir-30b hsa-mir-30d hsa-mir-3175 hsa-mir-3190 hsa-mir-378i hsa-mir-3909 hsa-mir-4464 hsa-mir-4505 hsa-mir-4674 hsa-mir-4746 hsa-mir-4999 hsa-mir-5188 hsa-mir-629 hsa-mir-6529 hsa-mir-6755 hsa-mir-7155

Level 2: binding at a promoter supported by high-throughput data (34):
- hsa-mir-1233-1
- hsa-mir-1233-2
- hsa-mir-1248
- hsa-mir-1255b-2
- hsa-mir-1914
- hsa-mir-3162
- hsa-mir-3173
- hsa-mir-3176
- hsa-mir-320b-2
- hsa-mir-3939
- hsa-mir-3940
- hsa-mir-4306
- hsa-mir-4642
- hsa-mir-4655
- hsa-mir-4673
- hsa-mir-4748
- hsa-mir-5088
- hsa-mir-548aw
- hsa-mir-5587
- hsa-mir-5697
- hsa-mir-600
- hsa-mir-638
- hsa-mir-647
- hsa-mir-6515
- hsa-mir-6748
- hsa-mir-6769a
- hsa-mir-6793
- hsa-mir-6797
- hsa-mir-6799
- hsa-mir-6821
- hsa-mir-6864
- hsa-mir-6865
- hsa-mir-7111
- hsa-mir-877
